Decreased circulating insulin-like growth factor 1 concentration
Homo sapiens, Human Phenotype Ontology gene annotations

The concentration of insulin-like growth factor 1 (IGF1) in the blood circulation is below the lower limit of normal.

Identifier: HP:0030353
Parent terms: is a Abnormal circulating insulin-like growth factor 1 concentration

Genes with this phenotype in their diseases (30):
- ADAT3 (adenosine deaminase tRNA specific 3): Intellectual disability-strabismus syndrome (ORPHA:363528, occasional)
- ALG12 (ALG12 alpha-1,6-mannosyltransferase): ALG12-CDG (ORPHA:79324, occasional)
- CDK4 (cyclin dependent kinase 4): primary autosomal recessive microcephaly 31 (OMIM:621507, 1/4)
- CTSK (cathepsin K): Pycnodysostosis (ORPHA:763, very frequent)
- DCAF17 (DDB1 and CUL4 associated factor 17): Woodhouse-Sakati syndrome (OMIM:241080, 1/2)
- DNA2 (DNA replication helicase/nuclease 2): Rothmund-Thomson syndrome type 4 (OMIM:620819, 6/6)
- GALT (galactose-1-phosphate uridylyltransferase): Classic galactosemia (ORPHA:79239, frequent)
- GH1 (growth hormone 1): isolated growth hormone deficiency type II (OMIM:173100, 1/1); isolated growth hormone deficiency type IA (OMIM:262400, 1/1)
- GHR (growth hormone receptor): Short stature due to partial GHR deficiency (ORPHA:314802, very frequent); short stature due to partial GHR deficiency (OMIM:604271); Laron syndrome (OMIM:262500, 4/4)
- GHRHR (growth hormone releasing hormone receptor): isolated growth hormone deficiency, type 4 (OMIM:618157)
- GHSR (growth hormone secretagogue receptor): Short stature due to GHSR deficiency (ORPHA:314811, very frequent)
- GLI2 (GLI family zinc finger 2): postaxial polydactyly-anterior pituitary anomalies-facial dysmorphism syndrome (OMIM:615849, 2/2)
- HPGD (15-hydroxyprostaglandin dehydrogenase): Pachydermoperiostosis (ORPHA:2796, frequent)
- IGF1 (insulin like growth factor 1): growth delay due to insulin-like growth factor type 1 deficiency (OMIM:608747, 1/1)
- IGFALS (insulin like growth factor binding protein acid labile subunit): Short stature due to primary acid-labile subunit deficiency (ORPHA:140941, frequent); short stature due to primary acid-labile subunit deficiency (OMIM:615961)
- KIAA0753 (KIAA0753): Joubert syndrome 38 (OMIM:619476, 2/2)
- MCTP2 (multiple C2 and transmembrane domain containing 2): Distal deletion 15q syndrome (ORPHA:1596, frequent)
- MED12 (mediator complex subunit 12): cholestasis-pigmentary retinopathy-cleft palate syndrome (OMIM:301068, 1/4)
- MPDU1 (mannose-P-dolichol utilization defect 1): MPDU1-CDG (ORPHA:79323, occasional)
- NFKB2 (nuclear factor kappa B subunit 2): Deficiency in anterior pituitary function-variable immunodeficiency syndrome (ORPHA:293978, occasional)
- OTX2 (orthodenticle homeobox 2): syndromic microphthalmia type 5 (OMIM:610125, 2/5)
- PGM1 (phosphoglucomutase 1): PGM1-congenital disorder of glycosylation (OMIM:614921, 3/9)
- PTBP1 (polypyrimidine tract binding protein 1): STAD syndrome (OMIM:621495, 1/1)
- RBM28 (RNA binding motif protein 28): ANE syndrome (ORPHA:157954, frequent)
- ROBO1 (roundabout guidance receptor 1): pituitary hormone deficiency, combined or isolated, 8 (OMIM:620303, 5/5)
- SIK3 (SIK family kinase 3): spondyloepimetaphyseal dysplasia, Krakow type (OMIM:618162, 1/1)
- SLCO2A1 (solute carrier organic anion transporter family member 2A1): Pachydermoperiostosis (ORPHA:2796, frequent)
- SMPD1 (sphingomyelin phosphodiesterase 1): Chronic visceral acid sphingomyelinase deficiency (ORPHA:77293, occasional)
- SOX3 (SRY-box transcription factor 3): X-linked intellectual disability with isolated growth hormone deficiency (ORPHA:67045, very frequent)
- STAT5B (signal transducer and activator of transcription 5B): Laron syndrome with immunodeficiency (ORPHA:220465, very frequent); growth hormone insensitivity syndrome with immune dysregulation 2, autosomal dominant (OMIM:618985, 4/9)
